GO term: adenine transport
Species: Escherichia coli K-12
Database: Gene Ontology annotations
Description: The directed movement of adenine, 6-aminopurine, into, out of or within a cell, or between cells, by means of some agent such as a transporter or pore.
Identifier: GO:0015853
Synonyms: adenine transmembrane transport
Parent terms: is a purine nucleobase transport
Aspect: biological process
Evidence codes: IDA direct assay; IMP mutant phenotype

Genes annotated directly (2):
- adeP (adenine:H(+) symporter): acts upstream of or within, IMP PMID:24214977; IDA PMID:413544
- adeQ (adenine transporter): acts upstream of or within, IMP PMID:24214977
